Gene list: pharmacogenomic
Species: Homo sapiens
Database: Harmonizome dataset GAD High Level Gene-Disease Associations
Set type: disease
Association: gene-disease associations curated from genetic association studies
Measurement: genetic association by data aggregation from genome-wide association and other genetic association studies

Genes (2198):
ABCB1, CYP2C9, CYP3A5, CYP2C19, VKORC1, CYP3A4, CYP2D6, SLC6A4, GSTP1, CYP2B6, GSTM1, UGT1A1, GSTT1, SLCO1B1, CYP1A2, MTHFR, EGFR, ABCC2, TYMS, XRCC1, ABCG2, TPMT, CYP2C8, DPYD, ERCC2,
HTR2A, CYP4F2, TNF, UGT2B7, XRCC3, EPHX1, CYP2E1, SLC6A3, OPRM1, COMT, DRD2, PON1, DRD3, ERCC1, NAT2, DRD4, SLC19A1, NQO1, UGT1A9, HLA-B, IL10, CYP2A6, ATIC, APOE, HTR2C,
ACE, ITPA, BDNF, PTGS2, UGT1A6, PPARG, GSTA1, ITGB3, HTR1A, CYP1A1, GNB3, FCGR3A, MPO, CYP1B1, SULT1A1, UGT1A7, GGCX, CALU, IL1B, SOD2, P2RY12, APOB, MTRR, TP53, F2,
F7, CYP11B2, NR1I2, IL6, ADRB1, KRAS, IL4R, NOS3, IFNG, TPH1, ABCC1, APEX1, SERPINE1, AGT, CCND1, MTR, HLA-DQB1, ADRA2A, SLC22A2, HLA-A, IL13, UGT2B15, GSK3B, ADRA1A, CYP17A1,
VEGFA, PTGS1, HLA-DRB1, BRCA2, VDR, ADRB2, SLC6A2, ABCC8, FCGR2A, CYP3A7, IL4, CLOCK, ADD1, ITGA2, NAT1, HTR1B, FGB, MAOA, ABCB4, IGF1, HSPA1A, HSPA1L, LDLR, AS3MT, HLA-C,
CETP, GSTO1, LPL, CYP7A1, MGMT, BRCA1, BCHE, ABCG5, CXCL8, FABP2, CACNA1C, OGG1, GSTM3, UGT1A8, PPARD, NR3C1, AGTR1, ABCC4, P2RY1, CES2, ESR2, ESR1, POR, IL1RN, LTA,
GPX1, SLC22A8, F5, UGT2B4, PROC, TAP2, PCSK9, MEIS2, BCL2, HLA-G, ADIPOR2, ORM1, HNMT, SCNN1B, SCNN1A, SLCO2B1, HLA-DQA1, SLCO1A2, NFKB1, IL18, IL15, MS4A2, CRHR1, DRD1, RFC1,
ERCC5, CYSLTR1, ADORA1, GP6, IGFBP3, OLR1, STAT6, RORA, IL12B, PDGFRA, PNMT, GHR, F13A1, KCNJ11, PARP1, WRN, GGH, ICAM1, NRG3, APOA1, AMPD1, ABCA1, GYS1, CREB1, BMP7,
CDKN1A, MDM2, IRS1, TGFB1, ADH1B, EPHX2, MTTP, CCL2, CASP9, UGT1A4, HMGCR, PPARA, HTR6, GCLM, AGTR2, FLT3, BAX, ERBB2, LIPA, LIPC, MTHFD1, PIK3CA, TLR4, MIF, IFNL3,
EGF, ABCB11, ACE2, TXNRD2, SLC22A1, ALOX5, HTR3A, ADORA2A, IFNGR1, UGT1A10, BCL2A1, CFH, PRKAR2B, FCER1G, PSMB8, TAP1, TP53I3, PDE11A, ASTN2, XRCC2, XRCC4, ACACA, CLMN, HFE, RIPK1,
ADIPOR1, ORM2, SIPA1, RGS4, RGS2, BCL2L10, NCOA3, PGR, FANCG, CTSS, NFKBIE, INPP1, RETN, GSTA2, TH, SULT1E1, FGA, ABCB8, CCKBR, IFNB1, LRP2, LRP1, PTPN22, RELB, RELA,
CYP27A1, CYP24A1, NBN, NFKB2, IL1A, LMOD1, TNFRSF10A, HSD17B8, APOC3, CDH13, CPA6, DNMT1, HSPG2, JAK2, JAK3, REST, RARA, RARB, CYSLTR2, PTGIS, CXCR2, ADORA3, GRK4, HDAC5, RARG,
TGFA, PLAT, F10, DMD, ABCG1, KCNK2, INSR, GP1BA, APOH, HS3ST1, HTR2B, PLA2G4A, CYP19A1, LIG4, LIG1, LIG3, IL12A, SLC7A8, PIK3C2B, LST1, TANK, GH1, GLRX, SHMT1, NPAS3,
VCAM1, CYP2J2, TNFRSF10B, TNFRSF10D, CHAT, ALDH2, TRPM1, SULT1C2, PIK3R1, FHIT, ABCD3, KCNH2, IL10RA, IL10RB, CYP7B1, ADRA1D, GSTO2, NELL1, SLC22A5, TBXAS1, CPT2, BRAF, ICAM5, ICAM4, APOA5,
NPC1L1, PRDX2, ALDH1A1, TRAF2, TRAF6, TPH2, CYP4B1, SLC27A1, TOP2A, LEP, DGKB, NPY, FOLH1, RYR2, SLC22A4, ABCA7, ABCA4, ABCA2, TNFSF4, ETV6, CYP27B1, CFLAR, HLA-DPA1, PBX3, CLCN1,
LGALS2, IL6ST, ACAT2, IL6R, PRKAA2, PRKAA1, NDUFV2, F9, SREBF1, SLC3A2, TNFRSF9, SENP3, ABCG4, IRS2, NFKBIL1, NAA10, PTGFR, REN, REL, CAT, HCRTR2, TNFSF18, FABP4, ADH1C, ADH1A,
SCNN1G, NOL4, NOL3, CLPTM1, APOA4, HIF1A, PRKAB2, PRKAB1, GHRL, UCP3, AVEN, GSTM2, GSTM4, CPT1A, CPT1B, LEPR, SCARB2, NOD2, GBF1, CASP7, CASP5, CASP3, CASP1, CASP8, AKT1,
AKT2, IFNAR2, IFNAR1, PON2, GFRA2, UGT1A3, PTGES, ADA, ADM, MC4R, ZNF202, PEMT, PPP3R2, MUTYH, NR3C2, SOX5, CYP11B1, CDA, ABCC9, ABCC5, ABCC3, CCKAR, NTRK2, HELLS, LTC4S,
CES1, UCP2, DNMT3B, PRKAG1, PRKAG2, LIPE, LIPG, LIPF, IL12RB1, IL12RB2, POMC, RPS19, FIGN, LCAT, RAB15, TNFRSF1B, TNFRSF1A, PIK3CD, PIK3CG, CTH, CD40, CD79B, IL5, IL2, IL9,
TLR2, L1CAM, FAS, CFTR, ATF7IP2, SLC12A1, SLC12A3, CCR5, GSR, PIK3CB, PCK1, C3, NFKBIA, IL1R2, IL1R1, FASLG, CNTN4, KDR, CBS, MYC, HTR3B, ADORA2B, GCG, PROZ, IFNGR2,
BLM, ADRB3, CHUK, CREBBP, KCNQ1, HTRA1, GPX3, GPX2, GPX4, RAG1, STAT3, PDE4B, FBL, ITGA1, ITGA4, CHST1, CHST3, CHST2, CHST4, ITGAV, ITGAL, ITGAM, ART3, CPEB4, CFB,
ABCE1, SEZ6L, ITGA2B, NR1D1, PTCH1, RAD9A, B3GAT2, B3GAT1, CALM2, CALM3, CALM1, DLGAP2, DLGAP1, LY6G6C, ENTPD6, TAGLN, NPC2, NPC1, DAG1, SRD5A2, SRD5A1, GJC1, PSMB9, SLC18A2, SLC17A5,
ST7, PPP3CA, PPP3CB, LIF, ADRA2B, ADRA2C, SYT8, SCHIP1, SMPD1, SMPD3, SMPD2, BRIP1, NPY2R, MCL1, ODC1, PLA2G6, PLA2G7, PLA2G5, CSHL1, FKBP1A, WNT2, PCNA, ILF3, LMX1A, CNR1,
CNR2, ADAM10, ADAM17, PCSK1, PCSK6, PCSK4, PCSK5, PLTP, SETBP1, WNT10B, PYY, MPHOSPH9, MPHOSPH6, MGP, HLA-DMB, TNNT1, TIMP1, C4B, XRCC6, MEIS1, OPN1MW, KCNA5, KCNA1, BHMT, ACACB,
PLA2G2A, BCL9, BCL6, SERPINB2, HIRA, RIPK2, GLIPR1, ACTN3, ACTN4, GSTZ1, ADGRL2, INSL3, CLUL1, PDX1, INMT, SLN, NOTCH2, NOTCH3, USP9X, SSBP4, ALDH3A2, ALDH3A1, GCHFR, CALR, MYH7B,
DCN, DCK, THRB, MOG, ERCC6, RGS7, RGS1, RGS3, CD28, HMBS, GAMT, PLCD4, PLCD3, PLCD1, SOS1, BCL2L11, BCL2L12, HSD11B1, ALDH1B1, OCA2, SDCCAG8, CDIPT, NCOA2, NCOA1, CISH,
STARD3NL, NCR3, FBN1, SCN1A, FANCC, FANCA, F13B, PRTN3, CTSH, CTSK, CTSB, CTSD, CTSF, CTSG, EMD, LYZ, NFKBIB, PLAC4, NR5A2, PDGFC, VAV1, VAV3, CRKL, KLC1, RPL7A,
VWF, FOXP4, GSTA4, GSTA3, KIFC3, HTR1D, ROCK1, ROCK2, AGER, PLD1, PLD2, SCO1, GRIA4, TNFRSF12A, SCNN1D, FGF1, PTHLH, LZIC, PDE7A, AMT, EPHA1, COL9A2, COL9A1, ARL6, RRM1,
TF, NECTIN3, ZFYVE21, MC3R, SLC4A4, SLC4A1, SLC4A2, PLCL1, ITGB1, ITGB2, ITGB5, ITGB4, ITGB6, KCNA10, AICDA, MAT1A, FGG, EXT2, LY96, ALDH5A1, TCTA, CEL, MAOB, C1QBP, RAD54L,
ABCB7, ABCB6, ABCB9, MAML2, MAML1, HERC2, OSBP2, LRP6, LRP5, LRP8, HLA-DOA, MAP2, C8A, MAP7, TEAD2, CHIT1, MSR1, MSRA, MAPKAPK3, CHRNA5, CHRNA1, FSHR, NADSYN1, SPRED1, KLK2,
KLK3, FDFT1, IGF2, TEX12, NPY1R, DNASE1L1, PROK1, COL1A2, AADAC, KLK15, LRRK2, MRPL10, PLA1A, P2RX4, PCBP4, DSP, THBD, DOCK2, FADD, NFATC1, NFATC2, NFATC4, PPP1R14B, PCDH15, TSBP1,
CLUH, FOS, COMP, IL19, IL11, LTA4H, AKR1B1, SOD3, SOD1, PKIG, HCFC1R1, SORCS1, MAPK1, MAPK8, CCL11, CCL18, STAT5B, SERPINA3, SERPINA4, SERPINA5, SERPINA6, ANP32A, ALMS1, LMOD3, LMOD2,
DAB1, RAB5A, CRHR2, RABAC1, PROCR, TLR10, TBXA2R, VHL, APBB1, POU2AF1, HSD17B4, ALDH3B2, ALDH3B1, PARD3, IL36R, TNFRSF25, SLC29A1, SARM1, CLASRP, ERCC3, ERCC4, PFKP, PFKM, PFKL, CASP8AP2,
APOC4, APOC2, APOC1, SLC12A4, BCL2L1, BCL2L2, TDP1, MEFV, PCMT1, OSM, NPHS2, NPHS1, ARG1, ABL2, FASN, SLC6A13, CD53, SLC11A1, GTF3C5, FXN, CAMTA1, RPS6KB1, TRADD, F2RL3, F2RL2,
F2RL1, SULT2A1, SLC6A14, HMGCS2, TAC1, HPX, DVL2, IL20RA, LUC7L, SCD, UGT8, UGT2B11, APAF1, CAMK2G, JAK1, PRKDC, IL21R, PRKD2, KLF3, NMT2, MCM8, F12, F11, NODAL, MRPS18A,
BPI, NRM, DUOX2, NOX3, NOX4, GCH1, AUTS2, HSPA1B, ELP1, PF4, PTGIR, PDE2A, DXO, MEN1, AHR, ICAM3, CXCR4, MAPKBP1, IFI44, MAT2A, MAT2B, AQP3, ACTC1, S100A10, TNXB,
DAPK1, TNR, WHR1, SV2B, EHF, BMAL1, FLNA, TESPA1, MT2A, PSMD1, DKK4, HDAC2, HDAC4, HDAC6, HDAC9, HDAC8, CST1, CST5, CTNNA1, CTNNA2, CTNNA3, TOMM40, GP5, HDAC10, CTLA4,
LCT, RBFOX1, SYN2, SYN3, SYN1, SELENOP, EDN1, EDN3, EDN2, SLC14A2, TUBA8, PLAU, GTSE1, B2M, PSAP, LRPAP1, TCEA3, CNTF, PNN, APP, RFX2, APC, IGFBP1, TXNIP, CLIC1,
CSF2RB, GAB2, GAB3, GAB1, PCTP, PSD, GALK1, ABCG8, AKR1B10, PKD2, KCNK4, GNA14, CCL28, CCL20, CCL27, CSNK1A1, CTF1, CAVIN3, ITGBL1, NPAT, LLGL1, MATN2, EBF2, LMNA, NPPA,
RECK, TFAP2B, GRK2, GRK3, FOXP2, VAX2, FOXP1, UBE2D2, EDNRA, EDNRB, APOD, APOM, ALAS1, HP, ECE1, CAV2, CAV3, AXL, CAV1, LMNB2, IL13RA1, LMNB1, DES, P2RX7, CPE,
PKLR, KCNC1, ACAA1, PLA2G4C, PLA2G4B, PLA2G4D, COL11A1, COL11A2, GNG2, GNG8, SERPIND1, ELN, CYBA, ARHGAP45, HSF4, ROR1, FRS2, SULT2B1, WNT2B, HSPB7, NAV3, HCAR1, HMOX1, HDLBP, RPIA,
MGST2, MGST3, MGST1, LSS, PRPF8, PRKG1, PDGFRB, ACSM1, ACSM3, F2R, BAG3, BAG1, BAG6, BAG4, BAG5, TMPO, IL1RAP, CANX, AGO1, MAPK14, MAPK11, MAPK12, MAPK13, LPXN, PTGDR,
PTGDS, ALOX5AP, ITLN2, ITLN1, IMPDH1, BCKDK, PSMB10, SKP2, MC5R, PCYT1B, RHBG, AHCY, TIMP4, TIMP3, TIMP2, EPO, SLC7A5, FADS1, FADS3, FADS2, PLOD2, ADGRF5, ALDH6A1, PIK3C2G, PRKRA,
DLG3, DLG5, PELO, ASIP, FUT6, FUT3, PAFAH1B1, STARD10, STARD13, STARD9, STARD4, STARD5, AQP10, CHRM5, CHRM3, CHRM2, CHRM1, MMP8, MMP9, MMP2, MMP3, MMP1, IRF2BPL, SHMT2, JUN,
WARS1, IL36RN, NPAS2, NFAT5, UBC, LACTB, TNFRSF10C, XIAP, CLCA1, AQP1, APOL1, NOS1, NOS2, ITPKB, OGA, PKM, COL5A2, COL5A1, LAMP3, LAMP2, ASAH1, TRPM8, TRPM5, CD81, CD86,
SLC8A2, RFC3, NCAM1, FER, FES, PDGFB, SQLE, ABCD1, ABCD2, ABCD4, DGAT2, KCNH4, KCNH7, KCNH8, NUP133, HLA-DMA, SYTL3, MYCN, TK1, CIB1, EVC, CELSR2, CLCNKA, CLCNKB, ATP6V0D1,
FCAR, NNMT, ARRB2, FOXO3, NCKAP5, SDHB, SDHD, CYP3A43, DLG4, IFNK, GMIP, ADRA1B, PDE10A, TGM1, MKKS, TUBD1, GRIK1, INPP5D, CAST, CASR, CBR1, ANXA1, ANXA2, ANXA4, USH2A,
MST1R, SLC19A2, FAF1, SHBG, VPS39, NTNG1, ANGPTL4, MMP14, MMP15, MMP16, MMP10, MMP11, MMP12, MMP13, MMP19, TCN1, AHSG, HYOU1, ERAP1, PLA2G1B, LAG3, GNB5, SERPINC1, DTNBP1, UCHL1,
UCHL3, PLAAT4, ZNF407, FLNC, TXN, TXK, POLB, IL17F, IL17C, PRCP, POPDC3, LPA, DDAH1, DDAH2, JAM3, GALNT2, NLRP3, PSEN2, WDR20, RANBP17, SLC25A21, NEUROD1, MAP4K3, MAP4K2, NRG1,
EIF4EBP2, CORIN, KHK, OTX2, HMGA2, CLASP1, SSPN, IRX4, GHRH, SPARC, NFRKB, SLIT3, SLIT2, TBL2, PDE8A, DBH, MANBA, MED1, TCF7, MDN1, PITX2, AXIN1, CSTB, CD36, CD37,
CD3E, ACADS, ACADL, ACADM, CSNK2B, FCGR3B, ALDH1A2, ALDH1A3, CD22, EYA2, SMARCB1, FXYD7, FXYD5, MAFB, RBP1, TRAF1, TRAF3, TRAF5, ESD, NPR2, NPR3, PABPN1, GRM5, GRM7, GRM1,
GRM3, NR2F2, CEP44, MICA, DHRS2, NOCT, HRG, OSBPL11, ECHS1, AMELX, EN1, ENG, CDKAL1, FLT4, FLT1, FEM1A, LTBR, MAP3K2, MAP3K3, MAP3K1, MAP3K5, RRM2B, ST8SIA4, FLACC1, IL23R,
TOP2B, FGF9, FGF2, CAMK1G, SDC2, SDC4, SGCD, ALDH8A1, VEGFC, VEGFB, COL2A1, ANK2, RAMP3, RAMP2, TRIB3, CABIN1, PMCH, RAVER1, NR4A2, NDUFB7, NDUFB5, NDUFB3, CDK5R1, EPHB2, MC2R,
P4HB, SLC2A10, GAD2, BIVM, SLC22A6, SLC22A7, RXRA, RXRB, ABCA6, ABCA5, ABCA3, VLDLR, FBN2, TNFSF9, RAD51, RAD50, MYL3, MYLK, GORASP1, SURF1, SURF2, SURF4, PLXNA4, MAP2K6, MAP2K5,
CSNK2A2, CSNK2A1, GYS2, BRPF1, ATP2A2, GRN, ATP1A2, ATP1A1, XPA, VCL, VCP, PBX2, PBX1, CLCN6, GALR1, MYO1D, LGALS3, LGALS1, SMAD4, BMP4, BMP2, SKIC2, PRDM10, ADH7, ADH6,
ADH4, PMVK, BCAT1, HSP90B1, DIO2, ACAT1, IL2RA, IL2RB, BHMT2, MMP25, MMP24, MMP27, MMP20, FN1, PTK6, TIMM8A, TIMM8B, GNAS, NMNAT1, MSI2, HBB, RNF8, GPANK1, CDKN1B, SLC35B2,
IGFBP6, BIRC2, GMNN, LUM, TFRC, TFR2, YY1, INSIG1, PDZK1, CX3CR1, ATP8B2, STC1, TRIM44, NEB, DDOST, MX2, MX1, ACVRL1, CPSF4, NISCH, DNAJB11, MDM4, CPB2, CRP, CRH,
BMAL2, KCNE2, KCNE3, KCNE1, DNASE1, CSNK1E, ADAMTS20, G6PD, SERPINF1, SERPINF2, SREBF2, CIC, CIT, CUBN, KCNIP1, RPS6KA1, FTCD, SPP1, RAB26, CD74, NQO2, ELK1, ALCAM, TPM2, TPM1,
TGFBR2, TGFBR1, TUB, PER3, PER2, KAT8, KAT7, GBA1, MBTPS1, HPGD, TGFBRAP1, MKI67, PCDH9, ATF6, ATF1, ATF3, ATF2, PLPP3, PTGER4, PTGER1, PTGER2, PTGER3, B3GALT6, TNFRSF8, BHLHE40,
BSG, SFTPD, ADAMTSL1, HAS3, CA9, IRS4, RGL3, TRPV1, FGFR2, AVPR2, DCTD, THRSP, GCKR, UBE2C, PDE3A, PDE3B, NDUFA6, NDUFA7, NDUFA5, NDUFA2, NDUFA3, NDUFA8, NDUFA9, BIRC3, CRY2,
FMN2, MYD88, TNFAIP3, TNFAIP2, ESPN, BRS3, ARSB, HEXB, OGN, CYLD, SEMA5B, SEMA5A, SCN5A, ZNF239, MRE11, TGFB2, VAMP2, VAMP8, TGFBI, TNIP3, PLEKHB1, TAL1, FLII, KCNMB1, SLC20A1,
NAGS, MFAP3, MFAP1, OFD1, GYPA, TNFSF13, TNFSF12, TNFSF11, TNFSF10, CIITA, SSTR2, CTNNB1, WNK1, TNIP1, LBP, LBR, ATP1B1, TIMELESS, FABP6, FABP3, GABRA5, GABRA4, GABRA1, GABRA2, EP300,
HMGA1, HLA-DPB1, CNN1, RAF1, RPL13A, BCL7C, BCL7A, KMT2C, KMT2A, ESRRA, MACF1, CHGB, COL8A1, FOLR2, UGT1A, LILRB3, LILRB1, SULT1A2, TYRP1, HSD3B1, HSD3B2, ADAM33, NUDT1, NUDT6, COL16A1,
MEF2C, MEF2B, MEF2A, MEF2D, CSMD2, TCP1, APOA2, SLC16A1, SLC16A3, TTN, SLC15A2, SLC15A1, ABCF2, ABCF1, PAX3, PDE7B, DSG2, KCNJ2, KCNJ1, PEX14, UCP1, NCOR1, TEC, RAP2B, OSBPL9,
OSBPL2, OSBPL7, LMO2, LMO4, CDKN2B, CCL5, PTAFR, GSTM5, CPT1C, TPST2, TPST1, MCM4, DUSP10, FCGBP, APLN, CYP4A11, UST, NRAS, PPP1R1A, PPP1R1B, NF1, IL5RA, SCARB1, MYBPC3, MYBPC2,
MYBPC1, TNFSF14, USF1, NOD1, VPS11, TCF7L2, DDT, DDN, LAMC3, ERN2, ERN1, MDH1, TERT, CASP6, CASP4, CASP2, AKT3, UPB1, NCF2, NCF4, CNTNAP2, IRAK2, IRAK3, IRAK1, IRAK4,
TNNT3, TNNT2, C4A, FTO, HES7, CAPNS1, CAPNS2, QKI, HGF, BACE2, IER3, PKP3, PKP1, WFS1, ELMO1, TIRAP, TNNI2, LSM2, FOXA2, GAL, GAA, PON3, SCO2, NBEA, NECTIN2,
OSBP, DACH2, ADIPOQ, CD40LG, FGL1, FABP1, PPP1R9A, BTK, TNFRSF6B, PRMT3, PPARGC1A, PPARGC1B, CX3CL1, DHDH, PPBP, GCDH, SPINK5, HAVCR2, DMGDH, PLIN1, CYP2A13, EGFL7, IGF2-AS, ADK, CELF4,
CELF2, CD14, PTX3, PLCG1, BSND, IKBKB, IKBKE, KITLG, MADD, EPAS1, SERPINA10, ALOX15, ALOX12, SEMA6D, ASF1B, LMAN1, NPPB, NPPC, NSMAF, ADGRE5, FBXL8, TRH, SLC26A8, SLC26A9, GPR55,
ESS2, PPP3R1, SERP1, NAB2, TP73, IMPDH2, JAG1, ARHGEF5, ARHGEF1, CDH9, CDH5, NETO1, TREM1, TREM2, RACGAP1, VTN, CARD10, NR1H2, RENBP, PLEK, AGTRAP, TNFRSF13B, TNFRSF13C, TRPS1, GCLC,
CSRP3, ATP6V1D, PDE6C, PDE6A, IL11RA, MVD, SELPLG, NFE2L3, P3H3, ARAP2, KIRREL2, CYB5R4, CYB5R1, TGFBR3, MLLT10, BCAR3, SOX6, CD4, CD5, NR1H3, BAZ1B, ABCC6, ENPP1, PTMS, TRAP1,
RAD23A, SACM1L, IFNA1, FOLR1, CAMK1, HRH2, HRH3, HRH1, COL4A6, COL4A5, COL4A2, COL4A1, GJA1, GJA5, EIF2B5, EIF2B2, EIF2B1, CADPS, PSMA6, HABP2, SRF, SRI, EIF2AK3, PLAUR, PIGO,
PIGR, NTRK1, HNF4A, MBL2, PRLHR, WEE1, DNAJC4, MAP3K6, MECP2, CDK5RAP1, BAD, ATP6V1B1, P2RY2, ANGPT2, ANGPT1, ANGPT4, ATM, SLC22A11, ZNF92, ERBB3, ERBB4, PKNOX2, TAS2R38, GBE1, KLK1,
NDUFS1, NDUFS2, NDUFS3, NDUFS4, NDUFS5, NDUFS6, NDUFS8, CLTA, CLTC, CLTB, HHEX, ZDHHC14, PRKAG3, PTEN, ELAVL1, SULT4A1, IL36A, RILP, COX7A1, PLAAT2, RBBP7, RBBP4, FOXD2, CAPN10, IL1RAPL1,
NKX2-5, MTNR1A, PEX7, GNAI2, GNAI1, ACHE, GGT1, PTPRD, PTPRO, PTPRM, DMPK, DMP1, TNFSF13B, TFPI, LTBP4, CRAT, SLC25A11, STAR, CLDN9, CLDN6, MAGEB1, IRF3, IRF5, IRF4, PTGDR2,
ZBTB16, NRF1, BIK, BID, FGFRL1, PRKN, KIT, EDAR, TNFRSF17, TNFRSF14, FOSL1, NDUFA10, CHRD, AMBP, RHOBTB2, CYP2F1, GHSR, PDE9A, THPO, BBS2, PIK3C3, COL1A1, ARF3, SCN4A, CD48,
CD44, CD46, GAS7, SMARCA4, FYN, CALCR, CALCA, CKM, ARHGAP8, ARHGAP4, ARHGAP6, MRPL4, CD79A, MAPKAP1, TRHDE, GRB2, POLR2E, POLR2A, SIN3B, CXCL12, CXCL16, HCN2, HCN4, SGK1, ACP1,
GLA, HLA-DRA, IL17RB, TEK, CDK4, CDK5, CDK6, SUPT3H, PRKCB, PRKCD, PRKCG, PRKCZ, PRKCQ, RPL10, RPL18, IL7, IL3, DPP10, TLR1, TLR6, TLR7, TLR5, TLR8, TLR9, BCL10,
IAPP, GZMA, GZMB, GZMH, HACD1, PGD, PDE1B, PDE1A, PGP, NDUFC2, SLC45A2, MIP, GHRHR, ADAR, ARNT, ZAN, APOBEC1, RUNX1, SLC9A3, PLCB2, PLCB3, PLCB4, TBX3, TBX5, A2M,
CCK, GLP2R, AR, NDUFAB1, HEBP1, IFNL2, OPCML, ADGRB3, RNF26, LSP1, MARS1, MYO6, SLC11A2, FURIN, CCR1, CCR2, CCR4, CDS1, CDS2, GSS, DHCR7, CASP10, CASP14, ATP2B1, ATP2B2,
CACNG4, PTPRN2, SLC10A1, IDS, NFATC3, IDE, SORL1, POLD1, DLC1, BAK1, SASH1, ZMPSTE24, SAA2, SAA1, CYP2S1, C9, C2, C7, C6, C5, AP3B1, ZYX, NUCB2, SOCS1, SOCS2,
PTH, ITPR3, HIVEP1, HIVEP3, IGF1R, POLR1G, STARD8, STARD3, STARD6, RING1, MSH3, MGLL, MPDZ, ABCB10, PMP22, METTL1, HCFC1, IL16, SOAT2, SOAT1, LTB, HNF1B, HNF1A, PTK2B, UGT2A1,
CSF1, CSF2, CSF3, CNTN5, TXNRD1, IQGAP2, FIBP, POU2F2, PCCB, PCCA, GPHN, ATP6V1G2, STRN4, MYB, AFG1L, KL, TBC1D1, HSPA12B, AMOT, ALDH9A1, GATA6, GATA4, GATA2, INSIG2, ABCA8,
NDUFV3, NDUFV1, LAMA1, LAMA5, F3, F8, HTR3D, ABO, TEP1, C1QA, CSK, CD72, MAPK7, CCHCR1, BHLHE41, SELL, SERPINA1, THBS4, THBS2, THBS1, SCP2, DOK2, HSPA6, HSPA8, EMILIN2,
PPP2R2B, GC, TTR, TOP1, FOXC1, BDKRB1, BDKRB2, UXS1, CYP4F8, CYP4F3, GCK, TNFSF8, IL38, KIF5A, MASP2, ZPR1, TRIM32, NEBL, DECR1, ABCC10, COL3A1, F11R, DHFR, SLC1A7, SLC1A3,
SLC2A5, SLC2A4, SLC2A2, PLCZ1, ADD3, ADD2, SH2D2A, AKNA, FAIM, DPP4, DPP6, DUSP5, DUSP6, DUSP1, DUSP2, BMP10, CNP, RHCG, RHCE, RIC3, FFAR1, SEMA4B, GLP1R, ACTA2, KCNQ5,
KCNQ3, MGAT4B, BZW2, TNNC2, TRPC1, MGAM, MYH3, MYH1, MYH6, MYH4, MYH8, COL24A1, CAPN6, CAPN5, CAPN2, AANAT, CMA1, BCL11A, PIM1, POLG2, FKBP5, FKBP2, FKBP3, LAT, GPX5,
GPX6, PROP1, AVPR1A, SPTAN1, RAG2, TNFRSF11A, TNFRSF11B, PTH1R, DDC, STAT2, STAT1, PLG, PDE4A, PDE4C, PDE4D, GIPC1, CPS1, SULT1B1, NFIB, FAAH, NFIA, SELE, SELP
